# DNA-(apurinic or apyrimidinic site) endonuclease activity (GO:0003906)

Organism: Homo sapiens
Source: miEAA, GO Annotations indirect mature

microRNAs (237):
hsa-let-7a-2-3p, hsa-let-7a-5p, hsa-let-7b-5p, hsa-let-7c-3p, hsa-let-7c-5p, hsa-let-7d-5p, hsa-let-7e-5p, hsa-let-7f-5p, hsa-let-7g-3p, hsa-let-7g-5p, hsa-let-7i-5p, hsa-miR-100-5p, hsa-miR-106a-5p, hsa-miR-106b-3p, hsa-miR-107, hsa-miR-10a-3p, hsa-miR-1197, hsa-miR-1226-5p, hsa-miR-124-3p, hsa-miR-1244, hsa-miR-1245a, hsa-miR-1245b-3p, hsa-miR-1252-3p, hsa-miR-125b-5p, hsa-miR-128-3p,
hsa-miR-1293, hsa-miR-1296-3p, hsa-miR-1297, hsa-miR-1301-3p, hsa-miR-1303, hsa-miR-1304-5p, hsa-miR-135a-3p, hsa-miR-142-3p, hsa-miR-145-5p, hsa-miR-150-5p, hsa-miR-154-5p, hsa-miR-15a-5p, hsa-miR-15b-5p, hsa-miR-16-1-3p, hsa-miR-16-5p, hsa-miR-17-3p, hsa-miR-17-5p, hsa-miR-181a-5p, hsa-miR-181b-5p, hsa-miR-181c-5p, hsa-miR-181d-5p, hsa-miR-182-5p, hsa-miR-185-5p, hsa-miR-186-3p, hsa-miR-1914-3p,
hsa-miR-1915-3p, hsa-miR-192-5p, hsa-miR-193b-3p, hsa-miR-194-5p, hsa-miR-196a-3p, hsa-miR-196a-5p, hsa-miR-196b-3p, hsa-miR-196b-5p, hsa-miR-19a-5p, hsa-miR-19b-1-5p, hsa-miR-19b-2-5p, hsa-miR-202-3p, hsa-miR-204-5p, hsa-miR-2052, hsa-miR-215-5p, hsa-miR-216a-3p, hsa-miR-219a-5p, hsa-miR-222-5p, hsa-miR-23b-3p, hsa-miR-25-3p, hsa-miR-26a-5p, hsa-miR-27a-3p, hsa-miR-27a-5p, hsa-miR-27b-3p, hsa-miR-2909,
hsa-miR-29b-3p, hsa-miR-302a-3p, hsa-miR-302b-3p, hsa-miR-302c-3p, hsa-miR-302d-3p, hsa-miR-302e, hsa-miR-3065-5p, hsa-miR-30a-3p, hsa-miR-30c-5p, hsa-miR-30d-3p, hsa-miR-30e-3p, hsa-miR-3143, hsa-miR-3155a, hsa-miR-3155b, hsa-miR-3160-5p, hsa-miR-3184-5p, hsa-miR-3191-5p, hsa-miR-3199, hsa-miR-32-5p, hsa-miR-324-3p, hsa-miR-326, hsa-miR-330-5p, hsa-miR-331-3p, hsa-miR-331-5p, hsa-miR-335-3p,
hsa-miR-335-5p, hsa-miR-33a-5p, hsa-miR-33b-3p, hsa-miR-33b-5p, hsa-miR-34a-5p, hsa-miR-3529-3p, hsa-miR-3609, hsa-miR-3613-3p, hsa-miR-363-3p, hsa-miR-365a-5p, hsa-miR-365b-5p, hsa-miR-3662, hsa-miR-367-3p, hsa-miR-3681-3p, hsa-miR-3688-3p, hsa-miR-370-3p, hsa-miR-372-3p, hsa-miR-373-3p, hsa-miR-3973, hsa-miR-3978, hsa-miR-423-5p, hsa-miR-4257, hsa-miR-4261, hsa-miR-4262, hsa-miR-4278,
hsa-miR-4282, hsa-miR-4418, hsa-miR-4438, hsa-miR-4445-5p, hsa-miR-4450, hsa-miR-4458, hsa-miR-4477a, hsa-miR-4483, hsa-miR-4500, hsa-miR-4651, hsa-miR-4678, hsa-miR-4708-3p, hsa-miR-4711-3p, hsa-miR-4720-3p, hsa-miR-4724-5p, hsa-miR-4726-3p, hsa-miR-4727-3p, hsa-miR-4731-5p, hsa-miR-4738-3p, hsa-miR-4775, hsa-miR-4782-3p, hsa-miR-4796-3p, hsa-miR-4804-3p, hsa-miR-484, hsa-miR-485-5p,
hsa-miR-490-3p, hsa-miR-490-5p, hsa-miR-491-5p, hsa-miR-493-5p, hsa-miR-495-3p, hsa-miR-5003-3p, hsa-miR-506-5p, hsa-miR-508-3p, hsa-miR-5089-5p, hsa-miR-509-3-5p, hsa-miR-509-5p, hsa-miR-511-5p, hsa-miR-512-3p, hsa-miR-518c-5p, hsa-miR-5194, hsa-miR-520a-3p, hsa-miR-520b-3p, hsa-miR-520c-3p, hsa-miR-520d-3p, hsa-miR-520e-3p, hsa-miR-520g-3p, hsa-miR-520h, hsa-miR-543, hsa-miR-548ah-3p, hsa-miR-548ah-5p,
hsa-miR-548am-3p, hsa-miR-548ar-3p, hsa-miR-548m, hsa-miR-548o-3p, hsa-miR-5589-5p, hsa-miR-5681b, hsa-miR-590-3p, hsa-miR-591, hsa-miR-592, hsa-miR-597-5p, hsa-miR-608, hsa-miR-615-3p, hsa-miR-619-5p, hsa-miR-627-3p, hsa-miR-629-3p, hsa-miR-633, hsa-miR-640, hsa-miR-648, hsa-miR-6502-3p, hsa-miR-6504-3p, hsa-miR-6506-5p, hsa-miR-6734-5p, hsa-miR-6738-5p, hsa-miR-6758-5p, hsa-miR-6760-5p,
hsa-miR-6764-3p, hsa-miR-6764-5p, hsa-miR-6766-3p, hsa-miR-6778-3p, hsa-miR-6782-5p, hsa-miR-6787-3p, hsa-miR-6789-5p, hsa-miR-6805-5p, hsa-miR-6809-5p, hsa-miR-6824-3p, hsa-miR-6824-5p, hsa-miR-6830-3p, hsa-miR-6834-5p, hsa-miR-6840-3p, hsa-miR-6844, hsa-miR-6846-5p, hsa-miR-6847-5p, hsa-miR-6848-5p, hsa-miR-6856-5p, hsa-miR-6857-5p, hsa-miR-6869-5p, hsa-miR-6878-5p, hsa-miR-6890-3p, hsa-miR-7151-3p, hsa-miR-760,
hsa-miR-7977, hsa-miR-8052, hsa-miR-8062, hsa-miR-8079, hsa-miR-877-3p, hsa-miR-892c-5p, hsa-miR-92a-3p, hsa-miR-92b-3p, hsa-miR-93-5p, hsa-miR-935, hsa-miR-98-5p, hsa-miR-99a-5p
